Organism: Homo sapiens
Source: miEAA, miRWalk GO mature

microRNAs (12):
- hsa-miR-103a-3p
- hsa-miR-140-5p
- hsa-miR-155-5p
- hsa-miR-16-5p
- hsa-miR-186-5p
- hsa-miR-192-5p
- hsa-miR-215-5p
- hsa-miR-26b-5p
- hsa-miR-32-5p
- hsa-miR-335-5p
- hsa-miR-503-5p
- hsa-miR-92a-3p

microRNA set: GO0017158 regulation of calcium ion dependent exocytosis
